Gene list: SMARCB1 (part 1 of 3)
Species: Homo sapiens
Database: Harmonizome dataset ENCODE Transcription Factor Targets
Description: SWI/SNF related, matrix associated, actin dependent regulator of chromatin, subfamily b, member 1. The protein encoded by this gene is part of a complex that relieves repressive chromatin structures, allowing the transcriptional machinery to access its targets more effectively. The encoded nuclear protein may also bind to and enhance the DNA joining activity of HIV-1 integrase. This gene has been found to be a tumor suppressor, and mutations in it have been associated with malignant rhabdoid tumors. Two transcript variants encoding different isoforms have been found for this gene. [provided by RefSeq, Jul 2008] (NCBI Entrez Gene Database, 6598)
Link: http://www.ncbi.nlm.nih.gov/gene/6598
Set type: transcription factor
Association: target gene-transcription factor associations by binding of transcription factor near transcription start site of gene
Measurement: transcription factor DNA-binding by ChIP-seq

Genes (6927):
AAAS, AADAT, AAGAB, AAK1, AAMDC, AARS1, AARSD1, AATF, ABCA15P, ABCA2, ABCA5, ABCB10, ABCB6, ABCB8, ABCB9, ABCC1, ABCC10, ABCC3, ABCC4, ABCC5, ABCD1, ABCD3, ABCF2, ABCF3, ABCG2,
ABHD11, ABHD12, ABHD13, ABHD14A, ABHD14A-ACY1, ABHD14B, ABHD15, ABHD17B, ABHD17C, ABHD18, ABHD2, ABHD3, ABHD4, ABHD5, ABHD6, ABI2, ABITRAM, ABL1, ABL2, ABLIM2, ABRAXAS2, ABTB1, ABTB2, ACAA1, ACAA2,
ACACA, ACAD10, ACAD11, ACAD9, ACADM, ACADSB, ACAP2, ACAP3, ACAT2, ACBD3, ACBD5, ACBD6, ACCS, ACD, ACER3, ACLY, ACOT1, ACOT13, ACOT7, ACOT9, ACP1, ACP6, ACSF3, ACSL1, ACSL3,
ACSS2, ACTA2, ACTB, ACTC1, ACTG1, ACTL10, ACTL6A, ACTN1, ACTN3, ACTR10, ACTR1A, ACTR1B, ACTR2, ACTR3B, ACTR3C, ACTR6, ACTR8, ACVR1B, ACVR2B, ACY1, ADA, ADAM10, ADAM15, ADAM17, ADAM9,
ADAMTS1, ADAMTS4, ADAMTS5, ADAMTSL4, ADAR, ADARB1, ADCK2, ADCK5, ADCY3, ADCY6, ADD1, ADGRA3, ADGRE2, ADGRE5, ADGRF3, ADGRG1, ADGRG3, ADGRG6, ADI1, ADIPOR1, ADIPOR2, ADIRF, ADISSP, ADK, ADM,
ADNP, ADO, ADPGK, ADPRS, ADRB2, ADRM1, ADSS1, ADSS2, ADTRP, AEBP2, AFAP1, AFAP1L1, AFF1, AFF4, AFG2B, AFG3L2, AFTPH, AGAP11, AGAP3, AGBL3, AGBL5, AGGF1, AGL, AGMAT, AGO1,
AGO2, AGO3, AGPAT2, AGPAT5, AGPS, AGTPBP1, AGTRAP, AHCTF1, AHCYL1, AHCYL2, AHDC1, AHNAK, AHR, AHSA2P, AIDA, AIFM1, AIFM2, AIMP2, AIP, AIRIM, AJUBA, AK1, AK4, AK7, AK8,
AK9, AKAP1, AKAP11, AKAP13, AKAP8, AKAP9, AKIP1, AKIRIN1, AKIRIN2, AKR1A1, AKR1B1, AKR7A2, AKT1, AKTIP, ALAS1, ALCAM, ALDH18A1, ALDH1A3, ALDH1L2, ALDH3A2, ALDH3B1, ALDH4A1, ALDH5A1, ALDH6A1, ALDH7A1,
ALDH9A1, ALG11, ALG13, ALG2, ALG3, ALG5, ALG6, ALKBH2, ALKBH4, ALKBH5, ALMS1, ALOX5, ALOXE3, ALS2CL, ALX1, ALYREF, AMACR, AMD1, AMDHD1, AMER1, AMIGO2, AMN1, AMOTL2, AMPD2, AMZ2,
AMZ2P1, ANAPC11, ANAPC13, ANAPC2, ANAPC5, ANAPC7, ANGEL1, ANGEL2, ANGPTL5, ANKAR, ANKH, ANKHD1, ANKHD1-EIF4EBP3, ANKIB1, ANKMY2, ANKRD10, ANKRD11, ANKRD12, ANKRD13A, ANKRD13B, ANKRD13C, ANKRD13C-DT, ANKRD13D, ANKRD16, ANKRD17,
ANKRD26, ANKRD27, ANKRD28, ANKRD30BL, ANKRD31, ANKRD33B, ANKRD34A, ANKRD37, ANKRD39, ANKRD42, ANKRD46, ANKRD52, ANKRD9, ANKS3, ANKS6, ANLN, ANO10, ANO6, ANO8, ANP32A, ANP32B, ANP32E, ANTKMT, ANTXR1, ANXA11,
ANXA2, ANXA2R, ANXA3, ANXA4, ANXA5, ANXA6, ANXA7, AP1AR, AP1G1, AP1G2, AP1M1, AP1S2, AP1S3, AP2M1, AP3B1, AP3B2, AP3M1, AP3M2, AP3S1, AP3S2, AP4B1, AP4E1, AP4M1, AP4S1, AP5Z1,
APAF1, APBB2, APBB3, APC, APEH, APEX1, APH1A, APIP, APLF, APLP2, APOLD1, APOM, APOO, APP, APPBP2, APPL1, APPL2, APRT, AQP5, AQR, ARAF, ARAP1, ARAP2, ARAP3, ARF1,
ARF3, ARF4, ARF5, ARF6, ARFGAP2, ARFGEF1, ARFGEF2, ARFGEF3, ARFIP1, ARFRP1, ARG2, ARGLU1, ARHGAP1, ARHGAP10, ARHGAP12, ARHGAP19, ARHGAP19-SLIT1, ARHGAP21, ARHGAP22, ARHGAP26, ARHGAP4, ARHGAP45, ARHGAP5, ARHGAP5-AS1, ARHGDIA,
ARHGEF10, ARHGEF10L, ARHGEF11, ARHGEF12, ARHGEF16, ARHGEF17, ARHGEF2, ARHGEF28, ARHGEF3, ARHGEF40, ARID1A, ARID2, ARID3B, ARID4A, ARID4B, ARID5A, ARIH1, ARIH2, ARIH2OS, ARK2C, ARK2N, ARL1, ARL15, ARL16, ARL2,
ARL2-SNX15, ARL3, ARL4A, ARL4D, ARL6IP1, ARL6IP4, ARL6IP6, ARL8A, ARL8B, ARMC10, ARMC5, ARMC6, ARMC8, ARMH1, ARMH3, ARNT, ARPC1A, ARPC1B, ARPC2, ARPC4, ARPC4-TTLL3, ARPC5, ARPC5L, ARPIN, ARPIN-AP3S2,
ARPP19, ARRB1, ARRB2, ARRDC1, ARRDC2, ARSB, ARSK, ARTN, ARV1, ASAH1, ASAP1, ASAP2, ASB1, ASB3, ASB6, ASB7, ASB9, ASCC3, ASF1A, ASF1B, ASH1L, ASH2L, ASL, ASNS, ASPH,
ASPHD1, ASPM, ASPSCR1, ASRGL1, ASS1, ASTE1, ASXL1, ASXL2, ATAD1, ATAD2, ATAD2B, ATAD3A, ATE1, ATF1, ATF2, ATF6B, ATG10, ATG101, ATG12, ATG13, ATG16L2, ATG2A, ATG2B, ATG3, ATG5,
ATG7, ATL1, ATL2, ATL3, ATMIN, ATOH7, ATOSA, ATOX1, ATP11A, ATP11B, ATP1A1, ATP1B1, ATP1B3, ATP23, ATP2A1, ATP2A2, ATP2A3, ATP2B4, ATP5IF1, ATP5MC1, ATP5MC2, ATP5ME, ATP5MJ, ATP5PB, ATP5PD,
ATP6AP1, ATP6AP2, ATP6V0A2, ATP6V0B, ATP6V0C, ATP6V0D1, ATP6V0E1, ATP6V1A, ATP6V1B2, ATP6V1D, ATP6V1G1, ATP6V1H, ATP7B, ATP8A1, ATP9A, ATPAF1, ATPAF2, ATPSCKMT, ATR, ATRAID, ATRIP, ATXN1, ATXN1L, ATXN2, ATXN2L,
ATXN7L1, ATXN7L2, AUNIP, AUP1, AURKAIP1, AVEN, AVL9, AVPI1, AXDND1, AZI2, AZIN1, B2M, B3GALNT2, B3GALT4, B3GALT6, B3GAT3, B3GLCT, B3GNT2, B3GNT5, B4GALNT1, B4GALT3, B4GALT4, B4GALT5, B4GALT7, B9D1,
BABAM2, BACC1, BAD, BAG1, BAG2, BAG3, BAG4, BAG5, BAIAP2L1, BAK1, BAMBI, BANF1, BANP, BAP1, BASP1, BASP1-AS1, BAZ1A, BAZ1B, BBIP1, BBLN, BBOF1, BBS4, BBS9, BBX, BCAP29,
BCAP31, BCAR1, BCAR3, BCAS3, BCAT1, BCCIP, BCDIN3D, BCL10, BCL2L1, BCL2L11, BCL6, BCL7A, BCL7B, BCL7C, BCL9L, BCLAF1, BCOR, BDNF-AS, BEGAIN, BEND3, BEND6, BET1L, BFAR, BHLHE40, BHLHE41,
BICD1, BICD2, BICDL1, BIN1, BIRC2, BIRC6, BIVM, BKGD, BLCAP, BLM, BLOC1S2, BLOC1S4, BLOC1S6, BLTP3A, BLTP3B, BLVRA, BMAL1, BMAL2, BMF, BMP2, BMP2K, BMP6, BMP8B, BMPR1A, BMPR2,
BNIP1, BNIP2, BNIP3, BNIP3L, BOD1L1, BOK, BOK-AS1, BOLA1, BOLA3, BOLA3-DT, BOP1, BORA, BORCS5, BORCS6, BPHL, BPNT2, BRAF, BRAP, BRAT1, BRCA2, BRD3, BRD9, BRI3, BRI3BP, BRIX1,
BRK1, BRME1, BRMS1L, BROX, BRPF1, BRWD1, BRWD1-AS1, BSDC1, BSG, BSN, BSN-DT, BTAF1, BTBD1, BTBD19, BTBD7, BTBD9, BTC, BTD, BTF3, BTF3L4, BTG1, BTG2, BTG3, BTRC, BUB1B,
BUB3, BUD23, BUD31, BZW1, BZW2, C10orf95, C11orf24, C11ORF48, C11orf71, C11orf91, C12orf57, C12orf75, C15orf40, C15orf61, C15orf62, C16orf95, C17orf58, C19orf73, C1GALT1, C1orf122, C1orf159, C1orf174, C1orf198, C1orf216, C1orf220,
C1orf226, C1orf35, C1orf50, C1orf53, C1orf56, C20orf144, C21orf58, C21orf91, C2CD2, C2CD2L, C2CD3, C2CD4A, C2CD5, C2orf15, C2orf42, C2orf69, C2orf76, C3orf18, C3orf52, C5orf15, C5orf22, C5orf24, C5orf34, C6orf120, C6orf62,
C7orf25, C8G, C8orf44, C8orf44-SGK3, C8orf58, C8orf76, C9orf163, C9orf40, C9orf43, C9orf72, C9orf78, C9orf85, CA5BP1, CAB39, CAB39L, CABLES1, CABLES2, CACNA2D1, CACNA2D3, CACNB3, CACTIN-AS1, CACUL1, CACYBP, CAD, CADPS2,
CAGE1, CAHM, CALB1, CALHM3, CALM1, CALM2, CALU, CAMK1D, CAMK2D, CAMK2N2, CAMKK1, CAMKK2, CAMKMT, CAMLG, CAMSAP2, CAMTA1, CAND1, CANX, CAP1, CAPG, CAPN1, CAPN10, CAPN15, CAPN5, CAPN7,
CAPNS1, CAPRIN1, CAPRIN2, CAPZA1, CAPZA2, CAPZB, CARD10, CARD19, CARHSP1, CARINH, CARMIL1, CARNMT1, CARS2, CASC2, CASD1, CASK, CASKIN2, CASP2, CASP3, CASP6, CASP7, CAST, CAT, CATSPER2P1, CATSPERD,
CAV1, CAV2, CAVIN1, CAVIN3, CBFA2T2, CBFB, CBLB, CBLL1, CBLN3, CBR1, CBR3, CBR4, CBS, CBX2, CBX3, CBX3P2, CBX4, CBX5, CBX8, CC2D1A, CC2D1B, CC2D2B, CCAR1, CCAR2, CCDC112,
CCDC12, CCDC121, CCDC122, CCDC126, CCDC127, CCDC137, CCDC142, CCDC148, CCDC18, CCDC186, CCDC24, CCDC34, CCDC38, CCDC40, CCDC47, CCDC50, CCDC51, CCDC57, CCDC59, CCDC6, CCDC71L, CCDC78, CCDC85B, CCDC85C, CCDC87,
CCDC88A, CCDC88C, CCDC90B, CCDC92, CCDC93, CCL24, CCM2, CCN1, CCN3, CCN5, CCNC, CCNDBP1, CCNE2, CCNF, CCNG1, CCNG2, CCNH, CCNI, CCNJ, CCNJL, CCNK, CCNL1, CCNL2, CCNO, CCNQ,
CCNT1, CCNT2, CCNYL1, CCPG1, CCR10, CCS, CCSAP, CCSER1, CCSER2, CCT5, CCT6A, CCT6A2P, CCT7, CCT8, CD109, CD160, CD164, CD276, CD2AP, CD44, CD46, CD47, CD55, CD58, CD59,
CD63, CD82, CD83, CD9, CD99L2, CD99P1, CDA, CDAN1, CDC14A, CDC14B, CDC20, CDC20B, CDC25A, CDC40, CDC42, CDC42BPA, CDC42BPG, CDC42EP1, CDC42EP2, CDC42EP4, CDC42SE1, CDC42SE2, CDC50A, CDC6, CDC7,
CDC73, CDCA2, CDCA3, CDCA4, CDCA5, CDCA7, CDCA7L, CDCA8, CDCP1, CDH13, CDH24, CDHR2, CDIP1, CDK1, CDK10, CDK13, CDK16, CDK17, CDK18, CDK19, CDK2AP1, CDK2AP2, CDK4, CDK5, CDK5RAP3,
CDK6, CDK7, CDK8, CDK9, CDKL1, CDKL5, CDKN1B, CDKN1C, CDKN2A, CDKN2AIP, CDKN2B-AS1, CDKN2C, CDKN2D, CDKN3, CDNF, CDPF1, CDR2, CDR2L, CDS1, CDT1, CDV3, CDYL2, CEBPA, CEBPB, CEBPD,
CEBPG, CEBPZ, CELF1, CELSR2, CELSR3, CEMIP2, CEMP1, CENPB, CENPH, CENPL, CENPN, CENPO, CENPS, CENPS-CORT, CENPT, CENPU, CENPV, CEP104, CEP120, CEP126, CEP135, CEP152, CEP170, CEP170B, CEP19,
CEP192, CEP290, CEP295, CEP350, CEP43, CEP55, CEP57, CEP57L1, CEP63, CEP68, CEP70, CEP72, CEP76, CEP78, CEP83, CEP85, CEP95, CEP97, CEPT1, CERS2, CERS5, CERT1, CES2, CFAP119, CFAP298,
CFAP36, CFAP43, CFAP57, CFAP97, CFAP97D1, CFD, CFDP1, CFL1, CFL1P1, CFL2, CFLAR, CGAS, CGRRF1, CHAC1, CHAF1B, CHCHD1, CHCHD4, CHCHD6, CHCHD7, CHD1L, CHD3, CHD6, CHD7, CHD9, CHDH,
CHEK1, CHIC2, CHKA, CHLSN, CHMP1A, CHMP1B, CHMP2B, CHMP3, CHMP4A, CHMP4B, CHMP5, CHMP6, CHP1, CHPF, CHPF2, CHPT1, CHRAC1, CHRNA5, CHRNB2, CHST11, CHST15, CHST3, CHSY1, CHTOP, CHUK,
CIAO1, CIAO2A, CIAO2B, CIAO3, CIB1, CIB2, CIDEB, CILK1, CIMAP1B, CIP2A, CIPC, CISD1, CISD2, CISD3, CISH, CIT, CITED2, CITED4, CKAP2, CKAP2L, CKAP4, CKAP5, CKB, CKS1B, CLASP1,
CLASP2, CLCC1, CLCF1, CLCN2, CLCN5, CLCN6, CLCN7, CLDN1, CLDN23, CLDN4, CLDN9, CLDND2, CLIC3, CLIC4, CLIP1, CLK1, CLK2, CLK4, CLMB, CLMP, CLN5, CLN6, CLN8, CLNS1A, CLOCK,
CLPB, CLPTM1L, CLPX, CLSPN, CLSTN1, CLTB, CLTC, CLU, CLUH, CLYBL, CMAS, CMBL, CMC1, CMC2, CMIP, CMPK1, CMTM4, CNBP, CNDP2, CNIH4, CNKSR3, CNN2, CNNM2, CNNM3, CNNM4,
CNOT1, CNOT11, CNOT12, CNOT2, CNOT4, CNOT6, CNOT6L, CNOT8, CNOT9, CNP, CNPPD1, CNPY2, CNPY4, CNST, CNTLN, CNTROB, COA1, COA4, COA5, COA6, COA7, COA8, COBL, COBLL1, COG1,
COG2, COG3, COG5, COG8, COL12A1, COL25A1, COL4A3, COL4A4, COL5A1, COL6A4P1, COL7A1, COLGALT1, COMMD2, COMMD7, COMTD1, COP1, COPA, COPB2, COPG1, COPG2, COPS2, COPS3, COPS7A, COPS9, COQ10A,
COQ10B, COQ2, COQ4, COQ6, COQ8A, CORO1C, CORO2A, CORO7, CORO7-PAM16, COTL1, COX14, COX15, COX18, COX19, COX20, COX4I1, COX5A, COX5B, COX6C, COX7A2L, COXFA4, COXFA4L2, CPD, CPEB2, CPEB3,
CPEB4, CPLANE1, CPLANE2, CPNE1, CPNE2, CPNE8, CPSF1, CPSF2, CPSF3, CPSF4, CPSF6, CPSF7, CPT1A, CPTP, CPVL, CPZ, CRABP2, CRAMP1, CRAT, CRBN, CRCP, CREB1, CREB3L2, CREB3L4, CREBBP,
CREBL2, CREBRF, CREBZF, CREG1, CREG2, CRELD1, CREM, CRIM1, CRIP1, CRIPT, CRK, CRKL, CRLF3, CRNDE, CRTAP, CRTC2, CRTC3, CRY1, CRY2, CRYBG1, CRYBG2, CRYL1, CRYM, CRYZL1, CSAD,
CSDE1, CSE1L, CSGALNACT2, CSK, CSKMT, CSNK1A1, CSNK1G2, CSNK1G3, CSPG4, CSPP1, CSRNP1, CSRNP2, CSRP1, CSRP2, CSTB, CT62, CTBP1, CTBP1-DT, CTBP2, CTCF, CTDNEP1, CTDP1, CTDSP1, CTDSP2, CTDSPL2,
CTF1, CTH, CTIF, CTNNA1, CTNNAL1, CTNNB1, CTNNBIP1, CTNS, CTPS1, CTPS2, CTR9, CTSA, CTSB, CTSL, CTSZ, CTTN, CTTNBP2NL, CTU2, CUEDC2, CUL1, CUL3, CUL4A, CUTA, CUTC, CUX1,
CWC27, CXADR, CXCL16, CXCL2, CXCR4, CXorf38, CXorf58, CXXC1, CXXC5, CYB561, CYB561A3, CYB561D1, CYB561D2, CYB5D1, CYB5R1, CYB5R4, CYB5R5, CYBA, CYCS, CYFIP1, CYLD, CYP1A1, CYP1B1, CYP20A1, CYP2R1,
CYP4V2, CYP51A1, CYREN, CYRIB, CYSRT1, CYSTM1, CYTH1, CYTH3, CZIB, D2HGDH, DAAM1, DAB2, DAG1, DAGLB, DALRD3, DANCR, DAP, DAP3, DAPK1, DAPK2, DARS2, DAZAP1, DAZAP2, DBF4, DBI,
DBIL5P, DBNL, DBR1, DCAF1, DCAF10, DCAF11, DCAF16, DCAF17, DCAF4, DCAF5, DCAF6, DCAF7, DCAF8, DCBLD1, DCBLD2, DCK, DCLK2, DCLRE1A, DCLRE1B, DCP1A, DCP1B, DCP2, DCTD, DCTN5, DCTPP1,
DCUN1D1, DCUN1D2, DCUN1D3, DCUN1D4, DCXR, DDAH1, DDB1, DDB2, DDHD1, DDHD2, DDI2, DDIAS, DDIT3, DDIT4, DDN, DDX1, DDX11, DDX17, DDX20, DDX21, DDX24, DDX28, DDX31, DDX39B, DDX3X,
DDX41, DDX42, DDX46, DDX5, DDX50, DDX54, DDX55, DDX56, DDX59, DDX6, DECR1, DECR2, DEDD, DEGS1, DEK, DELE1, DENND10, DENND10P1, DENND1A, DENND1B, DENND2B, DENND2C, DENND3, DENND4A, DENND4B,
DENND5A, DENND5B, DENND6A, DENR, DEPDC1, DEPDC1B, DEPDC4, DEPDC7, DEPTOR, DERL1, DESI2, DFFA, DFFB, DGAT1, DGAT2, DGKE, DGKH, DHCR24, DHCR7, DHFR, DHRS12, DHRS13, DHRS3, DHRS4, DHRS4-AS1,
DHRS7, DHX15, DHX29, DHX30, DHX38, DHX57, DHX9, DIAPH1, DIAPH2, DIAPH3, DICER1, DICER1-AS1, DIDO1, DIMT1, DIP2A, DIP2B, DIPK1A, DIPK2A, DIS3, DIS3L, DISP1, DISP2, DKC1, DKK1, DLEU1,
DLEU2, DLG1, DLG5, DLL4, DLST, DLX1, DLX4, DMAC2L, DMRTA1, DMRTA2, DMTF1, DMXL1, DMXL2, DNAAF10, DNAAF2, DNAAF5, DNAAF8, DNAH14, DNAI4, DNAJA2, DNAJA3, DNAJA4, DNAJB1, DNAJB11, DNAJB12,
DNAJB2, DNAJB9, DNAJC1, DNAJC10, DNAJC11, DNAJC13, DNAJC14, DNAJC16, DNAJC17, DNAJC19, DNAJC2, DNAJC21, DNAJC22, DNAJC25, DNAJC25-GNG10, DNAJC27, DNAJC27-AS1, DNAJC3, DNAJC30, DNAJC4, DNAJC8, DNAJC9, DNAJC9-AS1, DNASE1L1, DNER,
DNLZ, DNM1L, DNMBP, DNMT3A, DNMT3B, DNPH1, DOCK1, DOCK4, DOCK5, DOCK7, DOCK9, DOK1, DOLK, DOLPP1, DONSON, DOP1A, DORIP1, DPCD, DPH3, DPH6, DPH7, DPM1, DPM3, DPP3, DPP7,
DPP8, DPY19L1, DPY19L2P3, DPY19L3, DPY19L4, DPYD, DR1, DRAM1, DRAM2, DRAXIN, DRC10, DRC8, DRC9, DROSHA, DSC2, DSCC1, DSE, DSN1, DSP, DSTYK, DTD2, DTL, DTNB, DTNBP1, DTWD1,
DTWD2, DTX3L, DTX4, DTYMK, DUS2, DUS4L, DUSP1, DUSP10, DUSP12, DUSP14, DUSP16, DUSP2, DUSP22, DUSP23, DUSP28, DUSP3, DUSP4, DUSP5, DUSP6, DUSP7, DUSP9, DUT, DVL2, DVL3, DXO,
DYNC1H1, DYNC1LI1, DYNC1LI2, DYNC2I1, DYNLL1, DYNLL2, DYNLRB1, DYNLT1, DYNLT2, DYNLT2B, DYNLT3, DYNLT4, DYRK1A, DYRK2, DYRK3, DZIP1L, DZIP3, E2F1, E2F2, E2F3, E2F5, E2F6, E2F7, E2F8, E4F1,
EAF1, EAF2, EAPP, EARS2, EBNA1BP2, EBP, ECD, ECE1, ECE2, ECI1, ECPAS, EDC3, EDC4, EDEM1, EDEM3, EDRF1, EEA1, EEF1A1, EEF1A2, EEF1AKMT1, EEF1AKMT2, EEF1AKMT3, EEF1D, EEF1G, EEF2K,
EEFSEC, EEIG1, EEIG2, EEPD1, EFCAB11, EFCAB14, EFHC1, EFHD2, EFL1, EFNA1, EFNA3, EFNA4, EFNA5, EFNB1, EFNB2, EFR3A, EFR3B, EGFR, EGLN3, EGR1, EGR2, EHBP1L1, EHD1, EHD4, EID1,
EIF1, EIF1AD, EIF1B, EIF2A, EIF2AK1, EIF2AK3, EIF2AK4, EIF2B1, EIF2B2, EIF2B4, EIF2B5, EIF2D, EIF2S1, EIF2S2, EIF2S3, EIF3A, EIF3B, EIF3I, EIF3J, EIF3M, EIF4A1, EIF4A2, EIF4A3, EIF4B, EIF4E,
EIF4EBP1, EIF4EBP2, EIF4G1, EIF4G2, EIF4H, EIF5, EIF5A, EIF5A2, EIF5B, EIPR1, ELF3, ELF4, ELK3, ELK4, ELL, ELL2, ELL3, ELMOD2, ELMOD3, ELOA, ELOB, ELOVL1, ELOVL5, ELOVL6, ELOVL7,
ELP1, ELP2, ELP4, ELP5, ELP6, EMC1, EMC6, EMC7, EMC8, EMC9, EMD, EME2, EML3, EML4, EML5, EML6, EMP2, EMSY, ENAH, ENDOD1, ENDOG, ENDOV, ENG, ENO1, ENO1-AS1,
ENO2, ENO3, ENOPH1, ENOX1, ENTPD3-AS1, ENTPD4, ENTPD5, ENTPD7, ENTR1, ENTREP1, ENTREP3, ENY2, EOGT, EOLA1, EP400, EPAS1, EPB41, EPB41L2, EPB41L4A, EPB41L4A-AS1, EPB41L4B, EPC1, EPC2, EPCAM, EPCIP-AS1,
EPDR1, EPHA2, EPHX1, EPM2A, EPM2AIP1, EPN2, EPOP, EPRS1, EPS15, EPS15L1, EPS8, EPS8L2, EPS8L3, ERAP1, ERBB3, ERBB4, ERBIN, ERC1, ERCC3, ERCC5, ERCC6, ERCC6L2, ERCC6L2-AS1, ERGIC1, ERI1,
ERI2, ERICH6, ERLEC1, ERLIN1, ERLIN2, ERMARD, ERN1, ERO1A, ERP29, ERRFI1, ESCO1, ESPL1, ESR2, ESRP2, ESRRA, ESYT1, ESYT2, ETF1, ETFA, ETFB, ETNK1, ETNPPL, ETS2, ETV3, ETV4,
ETV5, ETV6, EVA1C, EVPLL, EWSR1, EXD1, EXD2, EXD3, EXO1, EXO5, EXOC2, EXOC3, EXOC3-AS1, EXOC6B, EXOC8, EXOSC1, EXOSC10, EXOSC4, EXOSC6, EXOSC7, EXOSC8, EXT1, EXTL2, EXTL3, EYA4,
EZH2, EZR, F11R, F3, FA2H, FAAP20, FADD, FADS1, FADS3, FAF1, FAF2, FAHD1, FAIM, FAM110C, FAM111B, FAM114A1, FAM114A2, FAM117B, FAM120A, FAM120B, FAM120C, FAM131A, FAM131C, FAM133B, FAM135A,
FAM13B, FAM149B1, FAM151B, FAM161A, FAM161B, FAM162A, FAM168A, FAM168B, FAM171A2, FAM174A, FAM174C, FAM177A1, FAM193B, FAM199X, FAM20B, FAM216A, FAM219B, FAM220A, FAM227B, FAM234A, FAM234B, FAM241A, FAM241B, FAM24B, FAM24B-CUZD1,
FAM3A, FAM3C, FAM47E, FAM50B, FAM53B, FAM53C, FAM76B, FAM78A, FAM81A, FAM86C1P, FAM8A1, FAM91A1, FAN1, FANCA, FANCE, FANCI, FANCL, FANK1, FAR1, FARS2, FAS, FAS-AS1, FASN, FASTK, FASTKD3,
FASTKD4, FAT1, FAU, FBH1, FBN1, FBXL13, FBXL14, FBXL15, FBXL17, FBXL18, FBXL2, FBXL20, FBXL3, FBXL5, FBXL6, FBXL8, FBXO11, FBXO21, FBXO22, FBXO28, FBXO3, FBXO30, FBXO31, FBXO32, FBXO33,
FBXO34, FBXO38, FBXO4, FBXO41, FBXO42, FBXO45, FBXO48, FBXO5, FBXO9, FBXW11, FBXW4, FBXW5, FBXW7, FBXW8, FCHO2, FCHSD2, FDFT1, FDPS, FDX1, FECH, FEM1B, FEM1C, FEN1, FER, FERMT2,
FGD6, FGF2, FGFBP3, FGFR1OP2, FGFR4, FGFRL1, FH, FHIP1A, FHIP2A, FHIP2B, FHL3, FHOD1, FIBCD1, FIBP, FIG4, FIGNL1, FIRRM, FIS1, FITM2, FJX1, FKBP10, FKBP14, FKBP15, FKBP2, FKBP4,
FKBP5, FKBP9, FLII, FLJ13224, FLJ37035, FLJ42351, FLJ44511, FLNA, FLNB, FLOT2, FLVCR1, FLVCR1-DT, FLYWCH1, FLYWCH2, FMC1, FMNL1, FMNL2, FMNL3, FN3KRP, FNBP1, FNBP1L, FNBP4, FNDC11, FNDC3A, FNDC3B,
FNDC8, FNIP1, FNTA, FNTB, FOS, FOSL1, FOSL2, FOXA1, FOXC1, FOXC2, FOXD2, FOXF1, FOXF2, FOXJ2, FOXJ3, FOXK1, FOXL1, FOXL2, FOXL2NB, FOXM1, FOXN2, FOXN4, FOXO1, FOXO3, FOXP1,
FOXP2, FOXQ1, FPGS, FRAT1, FRAT2, FRG1, FRMD5, FRMD6-AS1, FRMD8, FRS3, FRYL, FSAF1, FSCN1, FSCN2, FSD1L, FSTL3, FTH1, FTSJ1, FUBP1, FUBP3, FUCA1, FUCA2, FUNDC2, FURIN, FUS,
FXN, FXR1, FXYD5, FYCO1, FYN, FYTTD1, FZD1, FZD10, FZD3, FZD4, FZD5, FZD6, FZD7, FZD8, G2E3, G3BP1, G3BP2, G6PD, GAA, GAB1, GAB2, GABARAPL1, GABARAPL2, GABPB1, GABPB1-IT1,
GABPB2, GABRE, GADD45A, GADD45B, GADD45GIP1, GAK, GAL, GALE, GALK2, GALM, GALNT11, GALNT2, GALNT4, GALNT7, GALNT9, GAN, GANAB, GANC, GAPDH, GAPVD1, GAREM1, GARRE1, GARS1, GAS1, GAS2L3,
GAS5, GATA6, GATAD2A, GATD3, GBA1, GBA1LP, GBE1, GBX2, GCC1, GCH1, GCHFR, GCLC, GCLM, GCN1, GCSH, GDAP1, GDAP2, GDF11, GDF9, GDI2, GDPD3, GDPD5, GDPGP1, GEMIN4, GEMIN5,
GEMIN8, GEMIN8P4, GEN1, GET4, GFER, GFM2, GFOD1, GFPT1, GFPT2, GGA1, GGA3, GGACT, GGCT, GGCX, GGNBP2, GGPS1, GID4, GID8, GIGYF2, GIN1, GINS4, GJB3, GJC1, GJD3, GK5,
GLB1, GLB1L, GLCCI1, GLCE, GLG1, GLI3, GLI4, GLIS3, GLMN, GLOD4, GLRX2, GLRX3, GLRX5, GLS, GLT8D1, GLTPD2, GLUD1, GLYR1, GMCL1, GMDS, GMEB2, GMNC, GMPPA, GMPPB, GMPR,
GMPS, GNA12, GNA13, GNAI1, GNAI2, GNAI3, GNB1, GNB1L, GNB2, GNB4, GNG11, GNG12, GNG5, GNL3, GNPAT, GNPDA1, GNPDA2, GNPNAT1, GNPTAB, GNPTG, GNRHR2, GOLGA1, GOLGA2, GOLGA4, GOLGA5,
GOLGA8B, GOLGB1, GOLIM4, GOLM1, GOLM2, GOLPH3, GON7, GOPC, GORAB, GORASP1, GORASP2, GOT1, GOT2, GP1BB, GPAA1, GPAT3, GPAT4, GPATCH11, GPATCH2L, GPBP1, GPBP1L1, GPC1, GPC5, GPD1L, GPD2,
GPHN, GPN1, GPN2, GPN3, GPR137, GPR157, GPR160, GPR161, GPR176, GPR180, GPR3, GPR39, GPRC5C, GPRIN1, GPS2, GPSM2, GPT2, GPX1, GPX4, GRAMD1C, GRB10, GRB2, GREB1L, GRHL1, GRK4,
GRK5, GRK6, GRPEL1, GRSF1, GRTP1, GSDMD, GSDME, GSE1, GSK3B, GSR, GSTCD, GSTK1, GSTM3, GSTM4, GSTO1, GSTZ1, GTF2A1, GTF2A2, GTF2E2, GTF2H1, GTF2H3, GTF2I, GTF2IRD1, GTF3A, GTF3C2,
GTF3C4, GTF3C6, GTPBP2, GTPBP3, GTPBP4, GTPBP8, GUCA2A, GUCY2EP, GUK1, GULP1, GUSB, GXYLT1, GYG1, H1-10, H1-10-AS1, H2AC11, H2AC12, H2AC20, H2AC21, H2AC25, H2AJ, H2AX, H2AZ1, H2BC11, H2BC12,
H2BC21, H2BC26, H3-3A, H3-3B, H3C1, H3P6, H4C1, H4C16, H4C8, H6PD, HABP4, HACD1, HACD2, HACD3, HACE1, HACL1, HADH, HADHA, HADHB, HAGH, HAGHL, HAPSTR1, HARBI1, HARS1, HARS2
